# maple syrup urine disease

Organism: Saccharomyces cerevisiae S288C
Source: Alliance of Genome Resources disease annotations
Evidence codes: IEA electronic annotation

An organic acidemia that is caused by a deficiency of decarboxylase leading to high concentrations of valine, leucine, isoleucine, and alloisoleucine in the blood, urine, and cerebrospinal fluid and characterized by an odor of maple syrup to the urine, vomiting, hypertonicity, severe mental retardation, seizures, and eventually death unless the condition is treated with dietary measures.

Associated genes (2):
- BAT2 (branched-chain-amino-acid transaminase BAT2): implicated via orthology, IEA based on Bcat2 (Mmu)
- BAT1 (branched-chain-amino-acid transaminase BAT1): implicated via orthology, IEA based on Bcat2 (Mmu)

Further genes annotated to more specific terms (2):
- LPD1 (dihydrolipoyl dehydrogenase)
- PTC6 (type 2C protein phosphatase PTC6)

Identifier: DOID:9269
Synonyms: BCKD deficiency; branched chain alpha keto acid dehydrogenase deficiency; Branched Chain Ketoaciduria; Branched-Chain Ketoacidurias; Classical Maple Syrup Urine Disease; Classic Maple Syrup Urine Disease
Parent terms: is a organic acidemia; is a Metabolic Brain Diseases, Inborn; is a amino acid metabolic disorder
Child terms with annotated genes: dihydrolipoamide dehydrogenase deficiency (1); mild variant of maple syrup urine disease (1)
